Set: fat cell differentiation
Species: Homo sapiens
Database: Harmonizome dataset GO Biological Process Annotations 2015
Description: The process in which a relatively unspecialized cell acquires specialized features of an adipocyte, an animal connective tissue cell specialized for the synthesis and storage of fat. (Gene Ontology, GO_0045444)
Link: http://amigo.geneontology.org/amigo/term/GO:0045444
Set type: biological process

Genes (94):
EBF2 LRG1 GDF10 PTGS2 PRDM16 ERO1A MB SOCS1 FABP4 AKT2 LRRC8C TTC8 TFAP2B GSK3B NUDT7 KLF4 HMGA2 METRNL MED1 FFAR2 ADRB1 ADGRF5 TCF7L2 ZNF516 IL11
ITGA6 CEBPB FOXO1 OSBPL8 GPX1 PEX11A MRAP SOX8 SNAI2 BBS2 CBY1 C1QTNF3 BBS9 INHBB PPARG SIRT1 EGR2 ADRB3 PER2 ERAP1 ADIPOQ RARRES2 UCP1 ARL4A CREB5
AACS PPARGC1A SH2B2 ARL6 SENP2 CTBP1 ANGPTL8 SMAD6 ADRB2 BNIP3 CCND1 ID4 OSBPL11 PLAC8 PRLH NOC3L FBXO9 TRIM32 ALDH6A1 ARID5B PSMB8 MKKS ATF2 ALOXE3 RETN
CTBP2 SLC2A4 NIPBL FGF10 CLIP3 EIF2AK3 SOCS7 PID1 WNT5B BBS7 LAMB3 SDF4 BSCL2 RGS2 PLCB1 STEAP4 ADIG BBS4 CEBPA
